# SOX4 (SRY-box transcription factor 4) (part 5 of 5)

Organism: Homo sapiens
Source: GTRD 20.06
Method: at least one ChIP-seq meta-cluster of the factor in the promoter, -1000 to +100 bp from the transcription start site

Bound genes, continued:
TMPOP2, FRAS1, ROCK1, ANKRD54, OLFML2B, CSMD3, PLAG1, ENSG00000267082, KLRK1, RAMAC, PTAFR, NUDT8, RAB38, PEX26, PXDNL, NDUFA5, N4BP1, TBC1D8, MED24, FAM87A, HSDL2, AP3B1, AMN1-AS1, CCND3, VPS33A,
MYG1, BRD7, SDSL, TRIM26, HPD, EPC1-AS1, GUCY1A1, AL353771.1, MYLK, PLA2G12A, CHMP4B, ZNF614, CTIF, PLEC, TRPV3, CREBZF, PITPNM1, PROKR2, NDUFB1, SLTM, ESR2, ATP1B1, RNF103, NKRF, TULP4,
SKIC2, CR2, LYPLAL1-DT, SMIM14, KDM6A, PSMB6, PAICS, TCERG1, AANAT, KRIT1, RNF103-CHMP3, SIN3A, ELL2, SCN1B, SCARB1, ECH1, MIR6781, C5orf22, G6PD, APBA2, NDE1, CMKLR1, RUSF1-DT, CDC25A, ARMCX5-GPRASP2,
LLPH-DT, MIR584, ADAMTS17, ZNF800, KLHL18, RHOJ, TMEM43, THTPA, BANK1, AFTPH, ESRP1, KANSL1, ETV4, PRKAG3, ZNF165, UPF3A, SLC2A1-DT, KANTR, GHR, PEMT, INKA2, ENSG00000236580, COL7A1, TMEM11, FAT1,
GUCD1, RNU6-1177P, PGLS, ZNRF2, AL139099.1, BCS1L, ZNF200, ENSG00000255439, ENSG00000225938, LINC00687, PHLDB2, ABR, RNU6-955P, DORIP1, TRIP4, RBM4, ZNF692-DT, TPI1P2, ENTR1, FAIM, ZNF516-AS1, ENSG00000196605, CCDC9B, KHDC1-AS1, S100A13,
ENSG00000258623, CMC1, TRIM45, ENSG00000279329, AC025165.5, FMR1-AS1, GRHL2, RHCE, PPP1R3B, PRPF39-DT, MIR4512, LOC101927702, TAF1A-AS1, CFAP298-TCP10L, ZNF143-AS1, KIAA0753, PCLAF, ATP2A3, AC100778.2, DDX56, BUB1, COL9A2, HSPE1, ENSG00000255330, ZNF253,
MIR4519, WDR37, LOC154449, UBAP2, MEIG1, FECH, ENSG00000223896, YTHDF3, AC099541.1, CAAP1, SSTR3, NQO1-DT, OXA1L-DT, CCDC169, DPF2, SLC7A8, P3H3, KRABD2, ENSG00000228327, GCHFR, FOXP4-AS1, LINC02980, PLK2, GSE1, STK32C,
WWOX, DLAT, MAML1, ZNF185, LOC100505942, IPPK, ELOVL6, ZNF490, SETDB1, AP002770.1, ENSG00000108958, ASS1, EVL, LRRIQ3, RSRC1, BARHL1, CSGALNACT1, CYP27C1, IFT122, RPP25L, HTRA2, CYGB, VAV3, GUCY1B1, SLC25A34,
NDUFA7, FAM168A, SNCAIP-AS3, PCYT1B, GPR108, HERC4, STIM2-AS1, PHC1, ZSWIM2, SETD9, PELP1, DOCK7, LINC01426, MMD, BNC2, GOLGA1, SERTAD2, E4F1, MRGPRF-AS1, TYW5, PCBP2, PTPN1, RABEPK, CEP83-DT, ENSG00000226822,
LIMS2, SMC4, C15orf61, ENSG00000215067, AHCYL2, TNFSF9, ENSG00000226133, GALNT7, NDUFAB1, ELL3, GALNT4, COQ8A, RETREG3, COPB1, ENSG00000235035, RTEL1, ZNF576, PIP5K1B, B3GALNT2, DCXR-DT, ENSG00000231840, CCNI, TSR1, KIF20B, TMEM52B,
ZFP57, TTC32, CDKN2B-AS1, DIAPH2-AS1, SORBS2, MFAP2, NSUN5, CETN3-AS1, RAB23, HMOX1, RAB14, ENSG00000278952, GNAI1, PCBP1, NELFA, ENPP2, C13orf46, SP100, CASP2, ZNF615, PSMD9, CHD8, ENSG00000223734, CDR2L, ENSG00000236591,
GMPR2, CHRNA6, SLC28A3-AS1, POU2F2, MRPL58, H2BC27P, ENSG00000255508, RTN4IP1, ENSG00000278404, HMGN1P33, CLTB, CAPN8, AC127002.2, CST9LP2, TOR1AIP1, TSPAN4, C11orf68, SNX8, NRSN2-AS1, RPS2P34, PDE4DIPP6, LINC02722, AL359710.1, ENSG00000227589, CDRT8,
MIR345, RECQL5, ENSG00000238755, FDXACB1, MRPL39, LOC105378305, VPS50, ARRDC1, FHOD1, ENSG00000235214, MDM2, JAKMIP2, SNORD84, CNGA3, IREB2, ENSG00000274259, LOC101929566, PRSS27, AC026458.2, EFCAB5, MED19, ENSG00000268364, MIA3, HAUS4, AC016907.2,
PMP22, LRATD2, ZNF138, TIGD1, MYH9, LRFN3, ACADVL, AC245140.2, AC009812.1, SRSF8, ZSWIM6, ENSG00000253784, RNU1-1, PNPLA8, MTRFR, ENSG00000237705, TLR10, AC010761.5, MDH2, ATP13A4, FLRT2-AS1, TMEM9B, HSD17B4, AC097532.2, LINC03052,
OS9, ENSG00000259522, BTG3, NDUFB6, RNF7, ZNF225, IP6K1, EXTL3, BCDIN3D-AS1, PANDAR, IFI44L, AC243829.2, REG4, CCDC138, PLEKHA4, TMEM91, MAN2A2, WDR45B, RPL31, ENSG00000279629, KATNIP, LINC01778, ANKRD13C, IGLV1-51, RPL26L1,
ENSG00000262001, RPL32P27, G3BP1, ENSG00000261423, VCPIP1, HNRNPD, ENSG00000233203, HMGCS2, ZNF25-DT, SNORD55, ZNF70, FAM171A2, PMF1, ARHGEF2-AS2, TMOD2, RCC1, TOMM20, ANKIB1, EHD2, LINC01812, MRPS7, ENSG00000253543, ART3, LINC01531, EML2,
SPECC1L-ADORA2A, CTBP1, MYEF2, USPL1, LARP4B-DT, RPL7AP60, GATA6-AS1, RPL9P24, ZNF207, ZNF343, SKIL, NUFIP2, ARHGAP42-AS1, RAD18, ENSG00000237352, RNU2-19P, TMEM116, EEF2KMT, BBC3, ASXL1, FPGT, RRAS, FNIP2, PTH2R, TMEM242,
RSAD1, ENSG00000229539, PRR30, DIS3L-AS1, APOBEC3G, INSL6, DIO2, HOXB-AS3, QTRT1, ZKSCAN7, APEH, GTF3C4, TOP3A, SYT3, ENSG00000256825, NDUFA6, MIR3663, POLRMT, IL15RA, ZSCAN30, DMRTA1, TNFAIP8, ENSG00000224647, CCDC88A, STAT2,
NCAPD2, SH3GL1, TNS2-AS1, IGF2BP2, TRUB2, KANK3, AC108142.1, ENSG00000258793, SLC7A5, NIPSNAP3A, IL11, NLRP1, AC008543.5, ARHGEF2, CCDC174, PTPN13, CALM3, SNORD48, CCDC163, CSRP2, LINC01271, ARX, TDRD10, PDGFRA, WFDC3,
RBM43, OST4, HSD11B2, MICU2, C19orf81, VIPR1, YJU2B, RUBCN, MFAP4, COMMD10, ENSG00000278866, TRMT112, GPR179, CMTR2, RPS24P12, DAP3, HMGCR, FAM86FP, SULF1, ANKRD22, SNHG17, TNNT1, NQO2, TIMMDC1, ABI2,
MEX3B, ENSG00000259717, RPL7AP47, RPS25, SH3TC2-DT, AURKA, CYREN, VEZF1, TARBP2, RPL39, ZNF564, RN7SL163P, ENSG00000259288, AC017100.1, SRSF6, LINC01637, CDC25C, ATF6, ENSG00000260860, GK5, AC040170.1, CCT2, CABLES2, HPN-AS1, LOC105369329,
POC1B-GALNT4, ZNF599, ZNF232, BEND3, ARAP1, EFCAB12, NAGA, FAM169A, GRAMD4, AC020559.1, CACYBP, FGF22, C19orf48P, AKIRIN2, PHF7, ENSG00000233509, SRSF5, ENSG00000230658, ENSG00000257155, LINGO1, MAPK11, HPS4, TRPM1, AGPAT3, MFSD12,
SPPL2A, TNIP1, CISD2, LOC107986337, POGZ, ADAM28, RPRD1B, NFATC4, TMEM70, DUSP6, NSFL1C, AQP5-AS1, RAD54L, ZNF148, ENSG00000279708, MAP3K6, KPNB1-DT, LIX1, YAE1-DT, TPP2, TALDO1, KCNB1, DENND5B, EIF4G2, EPM2A-DT,
RTN4R, ENSG00000257839, TUT4, AC117383.1, RNF223, ALG10, WNT2B, LRRC75A, SLC39A1, ENSG00000250634, ENSG00000227438, GNB4, PLAT, ACAD9, WDR5B-DT, LINC02236, KIFBP, LAMTOR2, ENSG00000248840, ENSG00000224479, AAMP, AGPAT5, PRELID3B, OSCP1, SLAIN2,
AC009133.2, VTI1A, PRMT2IP, ENSG00000267618, OGFOD2, AAGAB, ACO1, OPN3, PELP1-DT, AL359979.1, VXN, CYP20A1, ENSG00000275942, SH2D5, ZNF528, ZDHHC21, POLR3F, AGA, STARD3NL, STXBP4, CDKN1C, TLE5, ENSG00000237298, STUB1, NDUFB10,
LYL1, SWAP70, ENSG00000181741, FBH1, ZNF225-AS1, ENSG00000177738, WDR20, AKAP5, ENSG00000279613, ENSG00000237259, LIMD1, AC078802.1, HEMK1, ENSG00000163156, MSANTD3, RORA-AS1, LOC105373888, AC007881.3, TOP2A, ENSG00000260526, TMEM95, CITED4, HNRNPU, PIMREG, VPS37A,
SLC38A4, ATPAF1, ATG14, SP7, F3, MRPL33, PKM, SUPT16H, MYL12A, SPAG8, S100A14, ZNF525, PDE2A, ZNF337-AS1, SLC9C1, GTF3C2-AS2, RPP40, FOXN3, ENSG00000267740, CFAP43, FOXRED2, PSMD12, MIR191, BABAM1, ENSG00000238166,
EXO5, ZNF552, ABCA2, UPP2, PLEKHB2, FO704657.1, SECISBP2, LRRC8D, NCF4, NARF, MIPEP, BTN3A3, TGS1, SNORD60, GGA1, MACO1, ST3GAL2, MRPL28, ARL6, ATG4B, RNF38, ENSG00000259354, E2F3, CLASP2, NRG4,
AC011466.1, SIPA1L1, NKD1, ENSG00000259010, AC011891.2, ENSG00000159216, RNU2-17P, ZNF236-DT, CEP126, FN1, CFAP45, RAB30-DT, ENSG00000257545, DENND5B-AS1, ENSG00000267905, SLC35A4, TMCC3, ZNF544, ENSG00000230201, LINC00506, COPB2, NUDT17, LOC112267969, MIER1, ARFIP1,
ABCB9, SLC31A2, TP53BP1, ESD, EPRS1, ENSG00000205794, KCTD20, CLDN12, EPC2, AP005131.3, DAXX, H2BC16P, ADAM23, LINC00112, ENSG00000237753, ATP2C1, ZFPL1, AC073263.2, SOCS2-AS1, LRRIQ1, LOC107985535, RNF31, FAM219B, KCNIP3, TTC14,
PLCB2, HTR1B, RNF25, HDAC11, LOC124900256, SCAF8, UPF2, CLK4, SNX9, SENP3, SCARNA2, NDUFA12, NBR2, GADD45A, UBXN4, CRYL1, PFKM, NENF, AFF4-DT, FYRD1, ATF7, ANKS3, DCAF1, DNAJB6, EPHB2,
RPL32, ENSG00000226803, NAA25, LMBR1L, CLN6, RILP, LOC105372710, AC012464.3, SAE1, STX16-NPEPL1, SANBR, GFM1, VPS33B, ENSG00000273269, MALAT1, ICE1, NWD1, GLUD1P2, DCUN1D3, MED25, OSTC, RFC4, LOC102724135, GNB2, DNAH6,
USP38, THAP12, TENM3, SH3BGR, MARVELD1, LINC01564, CENPH, RAD21L1, CILP, ARMH1, KYAT1, ENSG00000278441, EFNB2, AC093512.1, OTUD7B, RPTOR, TMEM231, LPAR6, NDUFV3, SHROOM2, AC105137.2, ZFP14, SYBU, STAT5B, WASHC2FP,
EPHX3, ENSG00000248121, RAB9A, HELQ, ERRFI1, TMEM168, TBC1D32, LINC02166, TFDP1, RYK, DLC1, CAVIN2, C1QTNF7, LAMC1, RBL2, NSUN3, LOC105372430, MEF2D, FAF1, AC099343.2, AC006058.3, RN7SKP175, RN7SL832P, ENSG00000261071, TRAPPC14,
FGF14-AS2, ENSG00000272921, RPL7A, FERRY3, ATP5F1E, PRELID1, PPIF, PDCL, ISCU, MEGF9, PC, LINC01392, TRIM4, RNU5E-4P, SNHG15, MRPS14, ZFHX3, MAN2B1, ENSG00000282278, ZSCAN9, ENSG00000271192, TMEM222, CDYL2, SEMA3F, CACNB1,
TPRG1L, DDX19A-DT, GMEB2, MAP3K12, ENSG00000261459, ENSG00000241950, CASD1, HIST1H3B, ENSG00000245059, OXTR, C16orf46, SUGT1-DT, BLOC1S4, MCPH1, AC087749.2, EEA1, SLC12A2-DT, SELENOS, KCTD3, RCOR1, ZNF174, MTF1, RITA1, ENSG00000256500, ENSG00000226856,
PDE3A, ENSG00000260443, LOC105369885, PYCARD, ENSG00000197943, PSMB1, PROM2, LOC124905176, COQ7, DNMT3B, DKKL1, ZNF331, U2AF1L4, DEPDC1B, AP000640.1, GATM, VPS72, SORL1, SEC31A, PPP1R11, ATXN7L3B, FAM161B, TBC1D24, ANKRD55-AS1, CNOT8,
SKIC8, ENSG00000227175, CDC42EP3, EEF1E1, C1GALT1C1, MRNIP, RPL37P20, ZBTB26, XIST, ENSG00000225979, CREB3L4, LINC02608, AL139412.1, BCYRN1, EXOC2, AC068675.1, BAG4, BMS1P4, SUSD1, GTF3C1, SPAG7, ENSG00000274396, AC009779.5, MIR1302-3, CASP4,
DYNC2I2, ENSG00000256176, PMS2P4, KLC2, LSM14A, PRPH, ENSG00000272645, SEMA6A, TIMM50, C1orf174, ENSG00000243300, MAP4K2, LOC100421259, CLK2, SHISA5, DYRK1A, TMEM263-DT, ATP5PF, NDUFA10, TMSB4XP4, ZNF570, AC118755.2, SMC2, DCPH1, RPL23AP82,
UQCC6, LOC100996437, SLC1A3, PDXDC2P-NPIPB14P, LSM12, TSPAN13, TTLL13, TCEANC, ENSG00000196295, TIAL1, LINC01098, ATP5MC1, AL355075.4, DNAAF3, PCNX4-DT, TTC33, ANKRD33BP1, ENSG00000232022, ZFAS1, ENSG00000268790, TRMT10A, IFFO2, PPP1R14C, LCA5L, WDR55,
SPECC1L, RNA5SP354, RSPO2, NFIB-AS1, ZBTB21, CFAP92, AL928654.2, AC112187.3, CCDC24, HPN, LOC124902860, EPB41L5, PPP6C, MFGE8, ENSG00000229672, ENSG00000273154, VWA7, CSTF3, IFT88, HIF1A, POLD1, VIM-AS1, PIF1, AATBC, AHCYL1,
CENPF, RMC1, SLC10A7, RMDN1, VAV2, GPN3, TNS4, CNOT4, COA6, AC103591.3, SH3TC1, CPLX2, BTG4, TMED7, PEX1, MLST8, SPRY3, OVOL1, EIF3B, MIR6081, NFKBIE, LGALS1, H2BC5, HCG15, AC127496.5,
NAIF1, ESYT1, PPP2R3C, ARF6, ENSG00000186854, AC005972.3, CAPNS1, NANP, ELMOD1, TTC23, ZBTB45, KLHDC8A, TTC16, NRAS, PRPSAP1, CAT, CCDC13, APLP1, ENSG00000216519, GNPNAT1, C4orf33, KPNA3, ENSG00000231584, CROCCP3, TBC1D4,
AL109614.1, PHLDA1, ZKSCAN2, USP32, SDAD1P1, AC040963.1, EPM2AIP1, TMEM268, PRPF38A, BCORL1, DUSP8, PLAUR, ENSG00000261595, PSMF1, RPS17P6, AC124861.1, TXLNA, SH3D19, STX16, MMP2, PRP4K, PCDHGB1, ASNS, INAVA, ST18,
AC093904.1, ENSG00000260927, BTRC, PLCD1, TCF21, JMJD1C, AC104472.1, AP000944.1, AL034548.1, ZNF510, MTMR8, GNA11, ENSG00000266013, NDUFS7, ASCC3, EEF2K, TK1, BAIAP2, GLIS2-AS1, ENSG00000264187, PRDM1, GTF2IP12, ZNF821, LOC124904631, ST14,
SULT2B1, LAMTOR5, ENSG00000280046, AC093072.1, AC010894.3, CCDC191, SOX9, CCR3, TEX26-AS2, SH2D6, CISTR, TEN1, ENSG00000224786, PPP1R3C, CLUL1, ESRP2, TPH2, SPRED1, ADGRB3, SLC71A1, RAB11FIP3, TLE4, BOLA1, FZD1, KLF10,
PCGF1, ENSG00000248821, KIDINS220, RNU6-784P, AC020765.2, CD2BP2, TBC1D9, AL022313.2, C11orf71, ENSG00000219375, FMC1-LUC7L2, UQCC3, PDGFD, ENSG00000279631, ENSG00000228274, SKAP1, SULT1A1, ELAVL1, TMED1, LIPT1, CHST11, ARHGAP26, ENSG00000258957, AC009509.2, PODXL,
COG8, ERO1A, NUP43, TTC28-AS1, C8orf44, C8orf58, PCED1A, SLC60A2-DT, HSD17B14, AC003991.1, PPM1E, PLPP3, PIGV, CTR9, IFRD1, CENPM, TENT4A, NOC4L, MED23, CD99, COTL1, NUDT19, USP24, LIPH, ENSG00000246263,
YJU2, SETD1B, FASN, ID2, ENSG00000244627, ENSG00000244879, IBA57, COL27A1, RCOR3, ZNF799, LHX3, FRY, MRPS6, NEU1, SLC35B2, PLCG1, SLC12A6, BICRA-AS2, POLI, ETV2, BAHCC1, ENSG00000267642, HRAS, LYRM4, URGCP,
PCCB, LINC02274, TIMM10B, ENSG00000254182, NEU2, ISCA2, NAPB, ENSG00000278144, ENSG00000261575, RABL3, HSH2D, MARCHF6-DT, INSR, DRC8, AGAP3, RSPH1-DT, YLPM1, PMS2P3, DSTYK, ENSG00000230849, ENSG00000215838, NKAP, C12orf57, SLC35A1, DENR,
SNRPE, STRIP1, RASSF6, TOP3B, MKNK1, SLC35D1, ZNF830, TAP1, LINC02593, ENSG00000271128, CFAP100, SS18L1, TM4SF19-AS1, IFIT1, MCM3, BCAS2, RHOT1, ENSG00000279886, PPCS, BTN2A2, LIPT2-AS1, SENP6, MRPL4, AC005332.1, COG2,
PHF5A, FBXO33, TMEM208, ATAD5, KHDRBS1, TOMM5, RAB12, MC3R, RNU6-612P, MRPL40, RHBDD1, ZNF480, PLD3, LOC100420466, MYL6B-AS1, GOLT1A, MCCC2, ZNF668, SRSF7, LLGL1, GNA15-DT, ENSG00000272146, MAFB, ZNF385A, CDK6-AS1,
AP5S1, COMMD7, RBIS, TMEM14B-DT, ERI1, ALG3, SMPX, WEE2-AS1, ARRB1, B2M, RPL13AP21, LNX1, FXR1, RPP38, ZC3H18, NONO, DLX2, TDRD12, TXNDC15, ENSG00000229388, ENSG00000269019, ENSG00000272734, ENSG00000228750, AP2M1, CCDC97,
VPS37B, STXBP5, VSNL1, ELP3, MCEE, MDGA1, INCA1, NAE1, NSMCE4A, SHLD1, ELOVL3, ATP5MC3, SCUBE3, SLC15A4, ATP5F1A, METTL5, CKB, ENSG00000270299, IFT22, ENSG00000273345, ENSG00000178734, RBM39, FKRP, ABCB10, TRIM34,
SRRM2-AS1, LINC01336, MT-RNR1, MYO9A, RUMY1, ENSG00000234688, PIK3CD, MGC16275, UVRAG, PPM1K-DT, RAB30, RNU6-409P, TLN1, RAB17, HIPK1-AS1, TSLIG3C, NXT2, RPS13, LYRM1, LINC00877, RECQL, AL512604.3, RNA5SP21, TRMT10C, ZC3H13,
AL022157.1, ENSG00000278388, TRIM39, ITGA9-AS1, ALAD, ENSG00000283312, GALNT10, CHAMP1, SLC25A48, FSIP1, TTC12-DT, HMG20B, ARL6IP6, GPER1, SEMA3A, ENSG00000213234, ASCC2, ENSG00000257288, SEMA3D, IMP3, TRAF7, KIAA1755, ENSG00000226239, ENSG00000280151, ANKRD36,
FBXO22, DDX60, CTDSPL2, AL138885.2, ENSG00000279212, CRTC3, PHKA1, RFFL, HPS1, AC068389.2, WDR86-AS1, SHISA4, THEM4, SLC47A2, RBM15-AS1, LINC00710, UBTD1, EEF1A1, RBM15, SNX12, CSE1L, CHRNE, NUP107, EMSY, KRTAP5-11,
CT45A1, SF3B6, POLR1HASP, SLC43A1, FAM91A1, MFHAS1, LINC02739, RNU7-27P, LUCAT1, IFNAR2, ACOT8, HSPH1, TAF4, DTX4, SLC2A1, ENSG00000248503, OSBPL3, GUCY1A2, DUSP12, TIGD4, ENSG00000267764, DPP3, SH3PXD2B, CD101-AS1, ABHD13,
LINC02015, NAALADL2, MUCL1, RDH8, MIR5708, BANF2, LOC100420647, AKAP8L, SNAP23, AL355297.3, CBLB, MED11, ANKRD39, SLC7A6OS, MLPH, TRIM14, STAMBP, BZW1, SENP1, GLRX2, VARS1, SLC39A13, RBKS, RN7SL2, ANP32B,
AKT3, ABCC11, PSMB3, RAB3GAP2, ENSG00000166272, IAH1, WDR24, LINC01270, DCAF16, MAST2, FRG1HP, ENSG00000240429, ZNF860, ELOVL1, ENSG00000279555, CASP6, ZNF674-AS1, CERT1, ENSG00000280440, KDM8, ZYG11B, ANKRD28, NMRAL1, ZNF101, CLP1,
MRPS27, LINC02762, ZNF619, MN1, CHCHD1, MRPL18, CCDC87, KIF2C, POMT2, PMS2, FLNB, LUC7L3, CPD, ST20, ENSG00000242759, NGDN, AL121672.3, ATP6V0A4, LY6K, EMG1-1, NANS, SLC7A11, ENSG00000272195, PLK3, XPO1,
DBN1, PITX1, FAM217B, ENSG00000259054, PHC2, FUNDC1, AL451085.1, DYNC1I2, BCKDK, ECI2-DT, SCGB1C1, KRTAP1-3, SNORA57, CDCA7L, SIL1, RPL6, NPHP3, DIAPH1-AS1, AC008686.1, UQCRC2, ENSG00000262302, SCAND3, WASL-DT, CTU2, ENSG00000235911,
SLC44A3, ENSG00000267228, RXYLT1-AS1, ENSG00000277602, ITSN2, DUSP10, UBE2V2, DGKD, GPRIN3, GSX2, CMIP, CDIP1, PIGG, CNKSR1, MPI, AC020663.3, PSMB7, TENM4-AS1, ENSG00000272524, LINC00941, PCID2, SLC11A2, CHD9, SLC5A1, ENSG00000283430,
ENSG00000232185, LANCL2, ULK1, CNTD1, MAPDA, RN7SL178P, FAM86GP, RUSF1, PIH1D2, ZC3H12A, HMGCS1, CES2, IL6, PCDHGA2, PCDHA10, PYCR3, PRDM10-DT, ZNF536, ENSG00000126861, FBXL5, TMEM127, PMFBP1, MAGI1, ARHGAP32, ENSG00000259416,
SLMAP, PCDHGA6, ENSG00000235108, LINC02068, ENSG00000261333, FBXO34-AS1, PTPRVP, DCUN1D5, TREX1, COPS5, TARID, RAP1A, ENSG00000226652, ENSG00000229386, TAGLN3, PPFIBP2, DNAJA2, STAT6, ENSG00000280414, MIR378D2HG, NIPBL, SETD4, LIPE, SUGT1P1, HNRNPR,
METTL15, TPM3P9, RTF2, RPS17, RPUSD1, PLEKHF2, IRF9, KBTBD6, ENSG00000258503, SLC35D2, STRN3, FCRLB, QPCTL, BBS10, C16orf95-DT, PXT1, LOC124902081, CBR1, DDX50, ALKBH7, TJP2, ENSG00000258633, PTBP1, PPAN, KANK1,
ZFYVE19, ENSG00000214826, ENSG00000257221, PSMD14-DT, ENTPD8, GNA12, ANKRD31, ULBP2, POLR3B, NTMT1, PPP4R2, SOX12, LINC00940, HEATR5A, SNX14, GABPA, VWA5A, CCDC183-AS1, GEMIN8, NOS3, LINC01535, XIAP, FASTKD3, RAD54B, IRAK2,
SPTBN1, COQ7-DT, ENSG00000220804, ABCA1, TRAV41, AP003419.3, GORAB, DGAT1, AKR1A1, TECPR1, PRKCQ, RPS3A, ENSG00000260650, ABHD17C, ACY1, PPFIA3, CBLN3, ENSG00000224666, HDAC5, ARPC4, TMEM221, TENT4B, AL360268.1, ZNF701, ZNF493,
FTO, ENSG00000213904, MIR3611, RAB11B-AS1, KDELR1, ZNF440, RNPEP, NDRG2, KLF2, DOK7, SLC2A8, FBXO24, PCCA, BEST3, LMAN1L, AC008406.3, LAMB1, DECR2, RPL5P6, ENSG00000213160, CAPN5, MRPL15, ABRAXAS1P1, ENSG00000244300, GARNL3,
CUZD1, ZNF431, SLX4IP, CCM2L, ENSG00000267001, LOC122455340, STAG3L4, ENSG00000227790, MYBBP1A, TMEM184A, MAST1, ROGDI, KCNF1, EIF4A1, CCDC28B, CLIC3, NPC1, P4HB, TDRP, GTF2IRD1, HMGB2, RABAC1, DCK, USP51, ENSG00000260729,
ZNF850, SLC9B1, LLGL2, LGALS9, COIL, NUF2, AL645608.1, ATP5F1B, HDGF, GOLGA8A, LINC02026, PPP2R1A, IL36RN, VWF, AL023806.1, AL355076.2, ENSG00000259467, LNCATV, FAM149B1, TRAF6, LINC01275, ZNF223, EXT1, TRAV26-1, TRAF3IP2-AS1,
SUB1, CRLF3, AL020997.2, CAPRIN1, MTFR2, ARHGAP19, AC010542.2, CCNL2, SAXO5, CENPW, OSER1-DT, TRARG1, ENSG00000283563, SNHG12, ZNF517, PPP4C, LINC01902, AASDH, RNF167, TMC4, PITPNA, TANK, C11orf91, NAA20, TRIOBP,
PMPCB, PLA2G7, LEPROTL1, ANKRA2, AC002310.2, LIMA1, ZNF442, VPS13D, NR4A2, S100A6, ENSG00000224157, NREP, DOK1, DBF4B, NEMP1, PHLDA3, RAPGEF1, TMEM196, CIART, DNAI7, ENSG00000226853, PALS2, TRNAU1AP, NFKBIL1, TMCC2,
E2F6, TANGO6, NAT16, LRRC45, NUSAP1, GREM1, BLOC1S3, TEX38, TEX2, VAMP4, LINC00467, AL359258.2, PIK3CD-AS2, SEPTIN7P13, NEK4, CHKA, CD55, GCNT2P1, FAM110C, POFUT2, ELAPOR1, BZW1-AS1, USP30, NFRKB, ESF1,
ENSG00000255159, KBTBD4, ENSG00000258653, SLC6A8, RNF141, GSTZ1, TRAV32, ENSG00000272274, ZBTB39, CHIC2, RGMB, RAB34, AC003982.1, Vault-3, ENSG00000270316, ZNF107, KCNIP2-AS1, ARHGAP5, PTGR2, RAC3, RNU6-361P, PTPN23-DT, ZFP36L1, RAVER1, ENSG00000251508,
ADAM10, NBPF1, MIR181A2HG, RPL32P3, ENSG00000259984, LRRC4, MIR3622B, KITLG, TBCA, ZNF516-DT, MIR3142HG, ATP11B, ENSG00000268400, AKIP1, SLC9A7, ENSG00000283618, H2BP6, C9orf163, MROH8, N4BP2L2, APOBEC3C, CDK11A, SLC25A3, TKFC, NFKBID,
AC114271.1, CDK4, NHLH1, CHKB, ENSG00000267699, ZBTB17, YIPF4, AC093157.2, SLC9A6, IGHMBP2, TEFM, AC007922.1, CSNK1A1, TMEM97, CAPN14, PPIH, F2R, MCPH1-DT, GTPBP1, ENSG00000164393, DUS2, GSK3B-DT, UBE2H, ACAD8, WASHC5,
LINC03033, RNU6-883P, UBC, AC023389.1, ENSG00000279378, TRIML1, POP7, SNX10, ROCK2, TBC1D12, TMEM53, TLR5, HNRNPUL1, RNF145, LSM5, MIR5580, PSMC2, NUP85, KDM1B, ARPC1A, CIDEB, ZNF669, EYA1, RUFY2, AK1,
SNAI3, SLK, RNF185, RIPOR1, AC091062.1, LINC00862, POLR2J4, TBC1D5, ENSG00000204121, CDHR3, PSMA3-AS1, GHRHR, SNCG, H4C8, LPCAT1, STXBP6, RMND5A, SAP30BP-AS1, DNAJC13, ZNF169, PLEKHG1, TRMU, LZTS3, ENSG00000231827, DENND6A-DT,
PUS1, FLJ46284, AC084809.1, GLIPR1L2, AC100791.2, PNCK, EIF5A2, JUNB, AL596094.1, MGST2, UBE2Q2P1, ALG2, UBE2D1, GSTO2, SGTB, ENSG00000235734, SRRM2, PCIF1, TEPSIN, HSD17B2, PARD3, CDK1, SIPA1, RAD17, GGN,
METAP2, AL662844.4, RPP38-DT, H2AC25, PAIP2, ATP6V0D1-DT, LINC02324, SPTAN1, ATP5PB, PCDH10, ASB9, CTDSP1, LRCH4, HDGFL3, ST6GALNAC3, MOB3B, RBM27, GOSR1, ENSG00000206549, SNORD12C, KIZ, RNF181, ARHGEF10L, AC110285.5, TSPAN5,
COPS8-DT, GALC, ZNF638, IKBKE-AS1, MIR3173, SEPTIN6, RNA5SP60, SLC30A6-DT, DSG3, ERC1, TRAPPC13, CHMP3-AS1, LINC02823, BBS1, CAMK2B, AL136301.1, NLE1, BCL2L1, ENSG00000197099, ENSG00000232065, ENSG00000139323, CDKN2C, TRAF4, ENSG00000225173, MTO1,
AP4B1, CFAP65, WHSC1L2P, CERKL, RAD1, MSI1, RAP1GDS1, EBF1, CRTAP, AC011815.2, MRPL3, USP39, STC2, PPP1R13B-DT, RASA1, MADCAM1, RN7SL69P, FAM131B-AS2, TNFSF10, TMEM171, YIPF6, CORO2A, EFCAB7, SULF2, ENSG00000235237,
AMPD3, CXXC4, AC019131.1, POLR2M, MOV10L1, ENSG00000262099, AC093152.1, MGAT4A, RC3H2, RAI1, LINC01503, DNAJC5, RAMACL, LOC101928389, LRRN4, HCFC2, EOGT, ARMCX5, VSIG10, PTK7, ENSG00000222210, LOC124902096, CREB3, ENSG00000281126, MAT2A,
IRAG1-AS1, CTC1, MIA2, AP1G2, ADCY6-DT, LYST, UBL7-DT, PTPRN, ENSG00000267239, AL158211.3, FOXD3, RPS6KB1, RPS6KB2, NKAPD1, CDC42EP1, ENSG00000267395, ENSG00000272933, SGK3, NRP1, MIR4492, UBE2Q2, LYNX1, PDLIM3, NCAPH, ENSG00000261431,
RNF114, LINC01629, CPNE4, TEAD2, MYCN, ENSG00000279635, CRIP2, PET117, AGK-DT, NCKAP1, RIOK3, PNRC1, ENSG00000181222, LINC00662, C3orf38, MYOG, SAAL1, ZNF250, CCNK, AL121761.1, GNAS, ACTG1P19, CRYBG3, ENSG00000267737, SNORD25,
CABIN1, DPM3, AL139099.4, MLH3, MICALL1, FGF1, YME1L1, CSRP1, MAPK6, H2AC20, LOC100130612, ENSG00000236939, MRM2, HECW1, NCDN, BAZ2A, ENSG00000282840, WWC2, GGCX, TAGLN, COA3, TMEM179B, ABCB8, DDB1, RFT1,
ENSG00000259215, ZNF451, YPEL1, GTF2H1, HLA-F, VAC14, LOC101928965, ENSG00000228054, ENSG00000224467, ARRDC4, ZNF566-AS1, EIF4G1, FBXL2, ZNF407, ENSG00000276302, BEX3, MACROH2A1, SNORD46, GNG4, PTPRB, CYP51A1, GRN, USP19, PPP1R13L, SACK1E,
ITFG1, GPRC5C, MIR4322, EIF1, SOCS6, ZDHHC18, MCL1, KIAA1614, SENP2, LRRC37B, SYT6, ECHS1, AC005229.4, THADA, ZNF594-DT, EGR3, MGAT5, ERV3-1, FENDRR, RNASEK, CDC27, STMN3, EXOSC8, POGK, SEC61A1,
CEP97, NDST1, TMEFF2, NXNL2, ENSG00000260233, CENPX, KRR1, SAXO4, RRP7A, STX2, CAMSAP1, ENSG00000250222, AC009686.1, ARMH3, DNER, TSNAX-DT, ZNF475, AC012507.3, CCDC158, POPDC3, PIERCE1, SHOC2, SLC35F1, UNC93B1, PRDM9,
SH2D4A, GTF2H3, CBLL1, FGD5-AS1, ARK2N, ENSG00000251151, ARPC1B, INTS10, AIFM1, CPA4, STAG1, RNVU1-27, PRPF18, LOC158434, ENSG00000183308, TMCO4, SARAF, SACK1D, MYC, AC007249.1, TET2, RNF157, DDX11-AS1, PLCD4, GGT6,
EPS8L1, AC087239.1, U2SURP, SLC25A29, LOC105373346, VDAC3, NRXN2, SYF2, RAPGEFL1, ARRDC2, MCTP1, SHMT2, SBNO1, PMS1, ANGPTL4, AC107294.3, PPP3CB, MICAL2, GSE1-AS1, SEC24B, WTAP, SRP54, IFRD2, SLC38A4-AS1, AIP,
PACC1, POLR2J, AMIGO1, ING3, ADRB1, LINC00886, YARS2, SH3RF1, C3AR1, MIR3681HG, LOC124905716, AL355310.1, ENSG00000214111, ZNF674, FEZ2, LRMDA, COX6CP7, DIRC3, PRND, POLR1A, CAMSAP3, LOC107984948, TRIR, TGFA, AC015967.1,
BAMBI, AC098850.2, ZNF37A, ZCCHC8, PLEKHB1, PAF1, ZNF280C, ACE2, LIMS1, PFN2, TMEM266, MYPN, SIGLEC15, WDR91, ZIC2, AL355803.1, RBMS3-AS3, LHX1, ZNF550, KIAA0319, ARHGAP12, EFNA4-EFNA3, LOC124904917, OXSR1, ENSG00000283549,
CHRM4, WDR90, ABCA7, SH2B1, RPS2P46, MIR4515, MIR4531, ACTRT3, SEPTIN11, POLR3D, RPLP0P2, LIMD2, ACSL3, AC084346.1, TINF2, ACTN4, DNAH5, RUBCNL, ENSG00000258595, ANXA2R, ACTR3, RPS8, VMP1, BRWD3, RGS6,
CRLF1, CALD1, GPR176, CCDC85A, MIA2-AS1, ENSG00000274864, TM2D3, GLCE, SAXO2, MRPS10, DDAH2, PIK3R2, MRPL21, PSORS1C1, ENSG00000259788, SRF, ENSG00000242073, CNTNAP1, STYX, PLS3, PAMR1, AMIGO2, HERPUD1, ZNF611, ENSG00000258790,
LINC03014, DNAAF5, LPCAT4, EPHB1, SEPTIN7-DT, ENSG00000214439, BRIX1, ADCY5, UNKL, MIR23B, ENSG00000258658, LINC00910, AL080276.2, PRMT5, CX3CL1, DYRK3, COG5, DLGAP4, CDC50A, XDH, ZNF12, ZBTB35, EIF6, ISLR2, ST3GAL4,
ARF1, CHRNA1, AK6, CNNM3, PTPRM, TNFAIP3, JKAMP, PIGR, NTN1, FLT3LG, ANTXR2, REXO1, TLR4, ZNF670, HEIH, MTREX, LRRC47, STXBP5L, NOL4L-DT, CDC42EP5, FEN1, C7orf25, CIRBP-AS1, BPTF, HACD2,
BORCS7, MGAT5B, BTAF1, TENT2, VPS28, TRIM36, C6orf47, ING5, VHL, UBE2D4, AC009118.2, ZNF764, ENAH, SCD, MAL2, MIR210, AL162741.1, RNF5, DHDDS, RNU6-861P, RNA5SP237, HSPA5-DT, ASB1, AP3S2, SMARCC1,
LOC124901355, KCNQ2, MPDU1, FAM177B, SOCS3-DT, SMU1, FLG-AS1, RND2, ZNF572, FCHO2, PAK1, SDHB, PHYKPL, PTGES3L, LOC107985532, AP001160.2, GCLM, AC078850.2, ZNF251, BBS9, ENSG00000232229, CHCT1, PPID, SLC35H1, TRIM11,
GATD1-DT, OAZ3, AL021578.1, SF3B4, ARHGEF12, EIF3H, ENSG00000259115, PCNX4, C6orf132, ZFX-AS1, ZNF689, CACNB3, ARAP3, ZSCAN5A, GGT7, GID8, TTC41P, IQGAP2, RBBP6, MIR548X2, PRPF6, TRIO, ENSG00000255568, LINC03235, C19orf12,
MIF4GD-DT, PSME3IP1, TP53I13, NDUFS6, MUL1, RPL11, CRNKL1, RPL31P29, RPS16, DOCK9, FOSB, NDUFV2, MBLAC2, ACSBG2, SLC16A14, CCDC107, AC010201.1, TBC1D22B, AC074212.1, STIM1, DHX37, KIAA1549, KIN, MIR4314, KRT16,
LINC01431, TOPORS, DDX17, SOAT1, ZNF337, ST3GAL3, ENSG00000264148, CCT3P1, PPFIBP1, AC005256.1, USP8, MRPS18C, ENSG00000166104, FAM110A, ENSG00000124224, MIR4477A, TRAF3, FIBCD1, SPATS2, STX5-DT, ENSG00000246334, COX11, ENSG00000225969, LINC02078, RNA5SP283,
RNU6-268P, NACC2, PPP4R3A, LCMT2, PPP2R5E, MARCHF1, CNPPD1, YIPF3, LOC105370921, SCFD2, FUZ, CIBAR1-DT, ENSG00000271361, MAP2K5, AC099811.5, HDHD2, LOC101927687, NFYA, GNAT1, RNASEK-C17orf49, DYNC1LI2, MEGF8, POLE4, S100A12, CARNMT1,
AMACR, AC019254.1, CHRAC1, SELENOM, MT-ND1, ENSG00000235910, YARS1, CSNK2A2, TLR9, CD58, CIPC, TMEM200C, AC048341.2, LRP12, EP300-AS1, SCDAL, API5, VPS13C, OVCA2, BCRP3, FOXJ3, SLC22A2, LOC101928053, NFIB, MAN2C1,
AC016700.3, EME2, HECTD1, TENM4, CASTOR3P, AP4M1, DAGLB, FCHO1, ENSG00000196741, UEVLD, CASC3, MNT, CDON, CEP192, KLK9, LINC02391, FAM225A, ENSG00000259349, TCF3, ZNF300, SIRAL2, IL6ST-DT, ADORA1, C20orf141, AUP1,
ENSG00000249846, BTG2, TMEM220-AS1, PSCA, CYBA, LRRC27, HPCAL1, VPS16, ATP2A2, PELATON, CAMKK2, ENSG00000280426, CNNM4, TMEM41A, SMCO2, LOC105369911, KIAA1586, TMEM138, WDR53, LOC124905119, SPIRE2, RBM45, ENSG00000227953, TSACC, LRRC59,
ENSG00000232909, KLF13, PLEKHA3, DIP2C, MYO15B, CNN2, SCNN1A, KIF2A, ZNF100, EHD4, TANGO2, RCCD1, NACAP5, RMP64, FAM227B, ENSG00000279691, METTL4, AC090206.1, ADAMTS6, SNX5, AC105020.5, GRK3-AS1, CEMIP2, HAUS8, ENSG00000272162,
SNORD96A, DICER1, MSANTD1, SEMA4D, GRAMD2B, AC008494.3, CLIP2, CXXC1, KPNA5, PRSS16, AKR1B1, ENSG00000273674, RASGRP3, TRAK1, ITGB4, RNU6-19P, CLINT1, MIR5583-2, ENSG00000183674, PAPSS2, ACP7, TRIM29, KBTBD7, INPPL1, DRAP1,
NPAS2, CYP4B1, RPL21, DAPK1, PIH1D1, ENSG00000148362, KHNYN, DDX60L, ZNF217, SLF2, H2AZ2, TOLLIP, NRAV, ENSG00000215464, ATP11A, SNX6, ZNF644, MXRA8, ENSG00000259068, PTGR1, BRPF3, PNMT, ARHGEF25, FARS2, RN7SL672P,
NLGN1, SMG6, LSG1, AC015912.3, ENSG00000230309, SNORD15A, AC018926.2, ZCCHC12, ENSG00000272896, NOL6, ABHD17B, LINC02532, AIMP1, ENSG00000260624, KLLN, PPP1R35, MPP2, CA2, DNALI1, FRMD4B, CLASRP, PSD2-AS1, C3orf52, ATRX, AC133550.3,
PADI1, ACYP2, CTB-30L5.1, RUSC1, SMTN, ZNF589, PGAP2, FAAH, NOX4, PTMS, AC011731.1, PIGO-AS1, ZDHHC6, GGH, EAF1, WDR75, USP9X, SMARCD1, AL450344.3, AC073896.4, CCDC196, AC015911.2, LINC01363, DHX36, EDC4,
NAA30, SNX31, KPNA2, IFT140, EP300, ZNF224, MAGOH-DT, IKBKG, KAT8, ERAL1, IZUMO1, H2AX, CCSER2, GREP1, PAX2, SLC35A3, ERLIN2, TCAIM, RGL3, NAB2, NAMPT-AS1
